# ligand-gated sodium channel activity

Organism: Homo sapiens
Source: Harmonizome dataset GO Molecular Function Annotations 2023
Set type: molecular function
Association: gene-molecular function associations from curated gene annotations
Measurement: association by literature curation

Catalysis of the transmembrane transfer of a sodium ion by a channel that opens when a specific ligand has been bound by the channel complex or one of its constituent parts. (Gene Ontology, GO_0015280)

Genes (12):
- ASIC1 (acid sensing ion channel subunit 1)
- ASIC2 (acid sensing ion channel subunit 2)
- ASIC3 (acid sensing ion channel subunit 3)
- ASIC4 (acid sensing ion channel subunit family member 4)
- ASIC5 (acid sensing ion channel subunit family member 5)
- SCNN1A (sodium channel epithelial 1 subunit alpha)
- SCNN1B (sodium channel epithelial 1 subunit beta)
- SCNN1D (sodium channel epithelial 1 subunit delta)
- SCNN1G (sodium channel epithelial 1 subunit gamma)
- SHROOM2 (shroom family member 2)
- TPCN1 (two pore segment channel 1)
- TPCN2 (two pore segment channel 2)

Link: http://amigo.geneontology.org/amigo/term/GO:0015280
